Organism: Caenorhabditis elegans
Source: WormEnrichr library GO Cellular Component AutoRIF Predicted zscore
Set type: genes predicted for the term from their co-expression with genes already linked to it

Genes (200):
aat-3 acy-2 aex-3 apa-2 bug-1 C03H5.6 C35E7.6 cam-1 cbp-1 cca-1 cdh-1 cdh-4 ceh-17 ceh-24 cest-19 cfi-1 cha-1 chd-3 chd-7 ckr-2 clh-2 cls-3 coh-1 cst-2 ctbp-1
D1005.6 daf-1 daf-3 daf-5 daf-8 ddr-2 dgk-1 dgk-3 DH11.5 din-1 dip-2 dmsr-8 dpy-21 dpy-22 dpy-23 eat-18 eat-4 efn-4 egl-10 egl-19 egl-2 egl-3 elks-1 epg-7 epi-1
F10E7.9 F19C6.3 F28E10.1 F32B5.7 F39C12.1 F46H5.4 F54C9.7 F54G2.1 fmil-1 frm-8 gap-1 gbb-1 gei-8 gfrl-1 glb-25 glc-3 glr-3 glt-4 gpa-7 gpcp-1 grk-2 H10E21.5 hda-4 hif-1 ida-1
ilcr-1 jac-1 jip-1 jnk-1 K11H12.9 klp-4 kpc-1 kvs-3 lam-2 let-526 lev-10 lgc-56 lin-14 lin-59 lrk-1 lrp-2 M02E1.1 M03C11.1 madd-2 magi-1 mca-3 mfsd-6 mgl-2 mgl-3 mig-38
mpz-1 mtm-5 myrf-2 nca-2 ncam-1 ncx-4 nep-11 nhl-3 nhr-157 nlr-1 npr-7 nrsn-1 nrx-1 nsf-1 nsy-1 olrn-1 pde-3 pitp-1 pll-1 plx-1 plx-2 pqn-65 prhg-1 ptl-1 ptp-3
qui-1 R04E5.8 R10F2.5 rab-3 rbc-1 rbf-1 rgs-6 rig-3 rimb-1 rpi-2 rpm-1 sax-3 sdc-3 seb-3 ser-1 set-16 sipa-1 slo-1 sma-9 sor-1 spc-1 sta-1 sul-2 syd-1 syg-1
T04C9.1 T11F9.1 T28D6.5 tba-5 tbc-11 tbc-8 ten-1 tpa-1 trk-1 trp-2 trpp-9 tub-2 twk-2 twk-39 ubc-21 uggt-1 unc-10 unc-103 unc-104 unc-13 unc-16 unc-18 unc-2 unc-26 unc-31
unc-32 unc-33 unc-40 unc-44 unc-51 unc-7 unc-70 unc-73 unc-77 unc-79 unc-80 unc-9 vab-1 VM106R.1 vps-50 wdfy-3 xbx-5 Y39G10AR.11 Y53F4B.12 Y54G2A.26 Y64G10A.7 Y75B8A.19 zfh-2 zfp-1 zoo-1

Gene set: perinuclear endoplasmic reticulum (GO:0097038)
